endocardial cushion formation
Rattus norvegicus, Gene Ontology annotations

The developmental process pertaining to the initial formation of an endocardial cushion. The endocardial cushion is a specialized region of mesenchymal cells that will give rise to the heart septa and valves.

Identifier: GO:0003272
Parent terms: is a anatomical structure formation involved in morphogenesis; part of endocardial cushion morphogenesis
Child terms with annotated genes: epithelial to mesenchymal transition involved in endocardial cushion formation (12); cell migration involved in endocardial cushion formation (4)
Aspect: biological process
Evidence codes: IEA electronic annotation; ISO sequence orthology

Genes annotated directly (1):
- Bmpr1a (bone morphogenetic protein receptor type 1A): acts upstream of or within, ISO

Genes annotated directly: involved in, IEA; ISO (6):
Aplnr, Bmp5, Bmp7, Tbx2, Tbx20, Tbx3

Genes annotated directly: involved in, ISO (5):
Acvr1, Bmp2, Nog, Robo1, Robo2

Further genes annotated to more specific terms (13):
- Tmem100 (transmembrane protein 100)
- Hey1 (hes-related family bHLH transcription factor with YRPW motif 1)
- Snai1 (snail family transcriptional repressor 1)
- Snai2 (snail family transcriptional repressor 2)
- Notch1 (notch receptor 1)
- Fgf8 (fibroblast growth factor 8)
- Dchs1 (dachsous cadherin-related 1)
- Smad4 (SMAD family member 4)
- Rbpj (recombination signal binding protein for immunoglobulin kappa J region)
- Msx1 (msh homeobox 1)
- Msx2 (msh homeobox 2)
- Heyl (hes-related family bHLH transcription factor with YRPW motif-like)
- Eng (endoglin)
